C11orf68 (Homo sapiens): relations recorded in MSigDB transcription factor motif sets

C11orf68 has its expression controlled by SF1; SP1; ZBTB14.